# Mullegama-Klein-Martinez syndrome

Organism: Caenorhabditis elegans
Source: Alliance of Genome Resources disease annotations
Evidence codes: IEA electronic annotation

A syndromic X-linked intellectual disability characterized by global developmental delay with impaired intellectual development and poor speech and commonly associated with ear abnormalities, hearing loss, and dysmorphic facial features that has material basis in heterozygous or hemizygous mutation in the STAG2 gene on chromosome Xq25.

Associated genes (1):
- scc-3 (Cohesin subunit scc-3): implicated via orthology, IEA based on STAG2 (Hsa)

Identifier: DOID:0111845
Synonyms: MKMS; NEDXCF; X-linked neurodevelopmental disorder with craniofacial abnormalities
Parent terms: is a syndromic X-linked intellectual disability; is a X-linked recessive disease; is a Craniofacial Abnormalities
